abnormal morphology of the radius
Homo sapiens, Harmonizome dataset HPO Gene-Disease Associations

Link: http://compbio.charite.de/hpoweb/showterm?id=HP:0045009
Set type: phenotype
Association: gene-phenotype associations by mapping disease genes to disease phenotypes
Measurement: association by data aggregation

Genes (35):
- ATR (ATR checkpoint kinase)
- B2M (beta-2-microglobulin)
- B3GALT6 (beta-1,3-galactosyltransferase 6)
- COL11A1 (collagen type XI alpha 1 chain)
- DHODH (dihydroorotate dehydrogenase (quinone))
- EIF4A3 (eukaryotic translation initiation factor 4A3)
- FGF10 (fibroblast growth factor 10)
- FGFR2 (fibroblast growth factor receptor 2)
- FGFR3 (fibroblast growth factor receptor 3)
- FLNA (filamin A)
- FLNB (filamin B)
- GDF5 (growth differentiation factor 5)
- HOXA11 (homeobox A11)
- HOXD13 (homeobox D13)
- IHH (Indian hedgehog signaling molecule)
- LMX1B (LIM homeobox transcription factor 1 beta)
- LRP4 (LDL receptor related protein 4)
- MMP13 (matrix metallopeptidase 13)
- NIPBL (NIPBL cohesin loading factor)
- NPR2 (natriuretic peptide receptor 2)
- P3H1 (prolyl 3-hydroxylase 1)
- PCNT (pericentrin)
- RAD51C (RAD51 paralog C)
- RBM10 (RNA binding motif protein 10)
- RECQL4 (RecQ like helicase 4)
- RPL26 (ribosomal protein L26)
- RPS19 (ribosomal protein S19)
- SALL4 (spalt like transcription factor 4)
- SF3B4 (splicing factor 3b subunit 4)
- SHOX (SHOX homeobox)
- SLX4 (SLX4 structure-specific endonuclease subunit)
- TBX3 (T-box transcription factor 3)
- TBX5 (T-box transcription factor 5)
- TRIP11 (thyroid hormone receptor interactor 11)
- WNT7A (Wnt family member 7A)
